# diabetic cataract

Organism: Mus musculus
Source: Alliance of Genome Resources disease annotations
Evidence codes: IEA electronic annotation

A cataract that is characterized by loss of lens transparency secondary to hyperglycemia related to diabetes mellitus.

Associated genes (1):
- Gsr (glutathione reductase): marker via orthology, IEA based on GSR (Hsa)

Identifier: DOID:13328
Parent terms: is a cataract; is a Diabetes Complications
